Organism: Sus scrofa
Source: Gene Ontology annotations
Aspect: biological process
Evidence codes: IEA electronic annotation; IMP mutant phenotype

Genes annotated directly (1):
- SIGLEC1 (sialic acid binding Ig like lectin 1): involved in, IMP PMID:12857889

Genes annotated directly: involved in, IEA (38):
- VLDLR (very low density lipoprotein receptor)
- SLC20A2 (solute carrier family 20 member 2)
- CLEC5A (C-type lectin domain containing 5A)
- ITGAV (integrin subunit alpha V)
- NRP1 (neuropilin 1)
- CD81 (CD81 molecule)
- NECTIN4 (nectin cell adhesion molecule 4)
- CTSL (cathepsin L)
- CLDN1 (claudin 1)
- AVP (vasopressin)
- SMPD1 (sphingomyelin phosphodiesterase 1)
- PLSCR1 (phospholipid scramblase 1)
- SLAMF1 (signaling lymphocytic activation molecule family member 1)
- ACE2 (angiotensin converting enzyme 2)
- AGTR1 (angiotensin II receptor type 1)
- GPR15 (G protein-coupled receptor 15)
- ITGB3 (integrin subunit beta 3)
- ZNF639 (zinc finger protein 639)
- NPC1 (NPC intracellular cholesterol transporter 1)
- GRK2 (G protein-coupled receptor kinase 2)
- CD4 (CD4 molecule)
- HAVCR1 (hepatitis A virus cellular receptor 1)
- DPP4 (dipeptidyl peptidase 4)
- AVPR1B (vasopressin receptor 1B)
- PVR (PVR cell adhesion molecule)
- LRP4 (LDL receptor related protein 4)
- NECTIN1 (nectin cell adhesion molecule 1)
- TYRO3 (TYRO3 protein tyrosine kinase)
- HYAL2 (hyaluronidase 2)
- AXL (AXL receptor tyrosine kinase)
- GAS6 (growth arrest specific 6)
- CLDN9 (claudin 9)
- XPR1 (xenotropic and polytropic retrovirus receptor 1)
- ILF3 (interleukin enhancer binding factor 3)
- NECTIN3 (nectin cell adhesion molecule 3)
- MYH9 (myosin heavy chain 9)
- PHB1 (prohibitin 1)
- EPS15 (epidermal growth factor receptor pathway substrate 15)

Further genes annotated to more specific terms (4):
- CAV2 (caveolin 2)
- PIKFYVE (phosphoinositide kinase, FYVE-type zinc finger containing)
- TPCN1 (two pore segment channel 1)
- TPCN2 (two pore segment channel 2)

GO term: symbiont entry into host cell
The process by which a symbiont breaches the plasma membrane or cell envelope and enters the host cell. The process ends when the symbiont or its genome is released into the host cell.
Identifier: GO:0046718
Parent terms: is a symbiont entry into host; part of viral life cycle
Child terms with annotated genes: receptor-mediated endocytosis of virus by host cell (6); endocytosis involved in viral entry into host cell (7)
